microRNA set: SYMPK
Species: Homo sapiens
Database: miEAA, NPInter mature

microRNAs (17):
hsa-miR-106a-3p, hsa-miR-106b-3p, hsa-miR-125a-3p, hsa-miR-125b-5p, hsa-miR-187-3p, hsa-miR-193b-3p, hsa-miR-20b-3p, hsa-miR-28-3p, hsa-miR-3139, hsa-miR-431-5p, hsa-miR-4319, hsa-miR-519d-3p, hsa-miR-526b-3p, hsa-miR-708-3p, hsa-miR-744-3p, hsa-miR-760, hsa-miR-93-3p
